Organism: Mus musculus
Source: miEAA, NPInter mature

microRNAs (44):
mmu-miR-497a-5p, mmu-miR-592-5p, mmu-miR-1a-3p, mmu-miR-1907, mmu-miR-187-3p, mmu-miR-463-3p, mmu-miR-465b-3p, mmu-miR-142a-3p, mmu-miR-15a-3p, mmu-miR-15b-3p, mmu-miR-322-3p, mmu-miR-539-3p, mmu-miR-665-3p, mmu-miR-706, mmu-miR-384-3p, mmu-miR-1224-5p, mmu-miR-124-3p, mmu-miR-16-1-3p, mmu-miR-1b-5p, mmu-miR-743a-3p, mmu-miR-465a-3p, mmu-miR-381-3p, mmu-miR-195a-5p, mmu-miR-297a-3p, mmu-miR-465c-3p,
mmu-miR-135b-5p, mmu-miR-21a-3p, mmu-miR-664-3p, mmu-miR-206-3p, mmu-miR-297b-3p, mmu-miR-150-3p, mmu-miR-676-3p, mmu-miR-875-3p, mmu-miR-687, mmu-miR-33-3p, mmu-miR-203-3p, mmu-miR-669f-3p, mmu-miR-297c-3p, mmu-miR-421-3p, mmu-miR-409-3p, mmu-miR-5127, mmu-miR-503-3p, mmu-miR-295-3p, mmu-miR-135a-5p

microRNA set: Apc
